GO term: SCF-dependent proteasomal ubiquitin-dependent protein catabolic process
Species: Caenorhabditis elegans
Database: Gene Ontology annotations
Description: The chemical reactions and pathways resulting in the breakdown of a protein or peptide by hydrolysis of its peptide bonds, initiated by the covalent attachment of ubiquitin, with ubiquitin-protein ligation catalyzed by an SCF (Skp1/Cul1/F-box protein) complex, and mediated by the proteasome.
Identifier: GO:0031146
Synonyms: SCF-dependent proteasomal ubiquitin-dependent protein breakdown; SCF-dependent proteasomal ubiquitin-dependent protein catabolism; SCF-dependent proteasomal ubiquitin-dependent protein degradation
Parent terms: is a proteasome-mediated ubiquitin-dependent protein catabolic process
Aspect: biological process
Evidence codes: IBA biological aspect of ancestor

Genes annotated directly: involved in, IBA (28):
skr-4, skr-6, skr-20, C14B1.3, skr-19, cul-1, T01E8.1, skr-14, skr-18, skr-21, Y53G8AR.8, cul-6, skr-15, skpt-1, fbxl-1, cul-2, skr-1, skr-2, cul-5, skr-16, skr-10, skr-5, skr-3, skr-17, C16D2.1,
fbxl-3, lin-23, skr-7
